iModulon: Sigma-70 iModulon
Species: Pseudomonas aeruginosa PAO1
Database: iModulonDB, dataset precise411
Regulator: Sigma-70
Function: Prophages (YMC11/02/R656)
Category: Prophages
Overlap with the known regulon: precision 60%, recall 100%
Method: independent component analysis of an RNA expression compendium
Expression variance explained: 1.16%

Member genes:
- prtN (PA0610): transcriptional regulator PrtN [Function unknown]
- ptrB (PA0612): repressor PtrB [Signal transduction mechanisms]
- PA0613: hypothetical protein
- PA0614: hypothetical protein [Function unknown]
- PA0615: hypothetical protein
- PA0616: hypothetical protein [Function unknown]
- PA0617: bacteriophage protein [Function unknown]
- PA0618: bacteriophage protein [Function unknown]
- PA0619: bacteriophage protein [Function unknown]
- PA0620: bacteriophage protein [Function unknown]
- PA0621: hypothetical protein [Defense mechanisms]
- PA0622: bacteriophage protein [Function unknown]
- PA0623: bacteriophage protein [Function unknown]
- PA0624: hypothetical protein [Function unknown]
- PA0625: hypothetical protein
- PA0626: hypothetical protein [Function unknown]
- PA0627: hypothetical protein [Function unknown]
- PA0628: hypothetical protein [Function unknown]
- PA0629: hypothetical protein [Function unknown]
- PA0630: hypothetical protein
- PA0631: hypothetical protein
- PA0633: hypothetical protein [Function unknown]
- PA0634: hypothetical protein [Function unknown]
- PA0635: hypothetical protein
- PA0636: hypothetical protein [Cell cycle control, cell division, chromosome partitioning]
- PA0637: hypothetical protein [Function unknown]
- PA0638: bacteriophage protein [Function unknown]
- PA0639: hypothetical protein [Cell wall/membrane/envelope biogenesis]
- PA0640: bacteriophage protein [Function unknown]
- PA0641: bacteriophage protein [Function unknown]
- PA0643: hypothetical protein
- PA0644: hypothetical protein
- PA0645: hypothetical protein
- PA0646: hypothetical protein
- PA0647: hypothetical protein
- PA0648: hypothetical protein
- ampDh3 (PA0807): protein AmpDh3 [Defense mechanisms]
- PA0808: hypothetical protein [Function unknown]
- PA0809: divalent metal cation transporter MntH [Inorganic ion transport and metabolism]
- PA0817: ring-cleaving dioxygenase [Function unknown]
- PA0819: hypothetical protein
- PA0907: hypothetical protein
- PA0908: hypothetical protein [Function unknown]
- PA0909: hypothetical protein [Function unknown]
- PA0910: hypothetical protein
- PA0911: hypothetical protein
- pyoS5 (PA0985): pyocin S5 [Function unknown]
- pys2 (PA1150): pyocin-S2 [Function unknown]
- PA2027: hypothetical protein
- PA3866: pyocin protein [Function unknown]
